Gene set: CRX
Species: Homo sapiens
Database: Harmonizome dataset ChEA Transcription Factor Targets
Description: cone-rod homeobox. The protein encoded by this gene is a photoreceptor-specific transcription factor which plays a role in the differentiation of photoreceptor cells. This homeodomain protein is necessary for the maintenance of normal cone and rod function. Mutations in this gene are associated with photoreceptor degeneration, Leber congenital amaurosis type III and the autosomal dominant cone-rod dystrophy 2. Several alternatively spliced transcript variants of this gene have been described, but the full-length nature of some variants has not been determined. [provided by RefSeq, Jul 2008] (NCBI Entrez Gene Database, 1406)
Link: http://www.ncbi.nlm.nih.gov/gene/1406
Set type: transcription factor
Association: target gene-transcription factor associations from low-throughput or high-throughput transcription factor functional studies
Measurement: association by data aggregation

Genes (651):
AAK1, ABHD17A, ABLIM3, ACADVL, ACSL6, ACY1, ADAR, ADCY2, ADD2, AFAP1L1, AFF4, AIPL1, AKAP1, ALDH9A1, ALMS1, ALOX15B, ALOXE3, AMOTL1, ANKFN1, ANKH, ANKHD1, ANKRD33B, ANKRD53, ANO10, ANP32E,
ANXA6, AP1B1, AP3B2, APC, APEH, APEX2, APH1A, APLF, APOE, APP, ARAF, ARAP3, ARHGAP26, ARHGAP35, ARHGAP4, ARHGEF2, ARNT, ASCC2, ASPRV1, ATG12, ATP1B2, ATP5MJ, ATP5PF, ATRIP, B3GNT2,
B4GALT3, BACH1, BCAS3, BCL6B, BORCS6, BRD8, C15orf40, C1orf74, C2orf42, C2orf81, C3orf18, CA13, CA2, CACNA1D, CACNA1F, CADM3, CADM4, CALB1, CALM1, CAMK1G, CAMK4, CAMLG, CASQ1, CASZ1, CCDC117,
CCDC12, CCDC157, CCDC190, CCNQ, CCP110, CCR2, CCR9, CCT4, CCT5, CCT7, CD177, CD48, CDC23, CDC25C, CDC42SE2, CDKL5, CDO1, CDR2, CELF3, CELSR3, CEP120, CEP57, CFAP126, CHEK2, CHN2,
CHORDC1, CHRNB1, CHSY3, CIBAR1, CLPTM1, CLPTM1L, CLTC, CNGB3, CNOT8, CNRIP1, COIL, COMMD1, COMMD10, COQ3, CRP, CRTC2, CSPG4, CSPG5, CTNNA1, CTNNA3, CTNNBIP1, CTNND2, CTSS, CUEDC1, CWC15,
CYB561D2, CYB5D1, CYP26B1, DACT3, DAG1, DAP3, DCAF1, DCAF4, DCAF8, DCP2, DCTN1, DCTN4, DCTN5, DCUN1D3, DEDD, DEPDC5, DERL2, DGKE, DGUOK, DHRS3, DHX30, DHX40, DIAPH1, DLG4, DMD,
DNAAF10, DNAH2, DNAH5, DNAJC12, DNAJC18, DPYSL3, DRAXIN, DRG1, DTWD2, DUSP23, DUSP7, DVL2, DYNLL2, EFNA5, EGR1, EHBP1, EIF4A1, EIF5A, ELK1, ELP6, ENDOD1, ENSA, EPB41L4A, ERCC1, ERCC2,
ERN2, ETAA1, ETHE1, ETV3, EXOC6B, EXOSC10, EXOSC7, FAM114A2, FAM161A, FAM170A, FAM53C, FAM76B, FAM78B, FAT3, FAXC, FBN2, FBXO2, FBXO39, FBXO46, FBXO48, FCER1G, FCGR1A, FER, FKBP14, FLAD1,
FMR1NB, FSTL4, FTMT, FXR2, FYCO1, G3BP1, GABARAP, GALNT10, GARS1, GBA1, GDPD1, GEM, GEMIN5, GEMIN8, GGCT, GM2A, GMCL1, GNAT1, GNL3L, GNS, GOLPH3L, GPM6A, GPM6B, GPS2, GRIA1,
GRIK1, GRIP1, GUCY2EP, H3C6, H6PD, HAND1, HARS1, HARS2, HAX1, HDAC6, HEMK2, HERC4, HES7, HHAT, HIF3A, HK2, HMGXB3, HMOX1, HOMER2, HPS4, HS3ST2, HSCB, HSPA9, HTRA2, HUWE1,
IFRD2, IGSF8, IGSF9, IK, IKBKG, IL17B, IL5, IL6R, ILF2, IMPDH2, INMT, INO80B, INTS3, IP6K1, IP6K2, IQGAP3, IRF1, IRF2BP1, IRGQ, IRX1, IRX2, IRX4, ISX, JADE2, JAKMIP1,
JAM2, KCNH1, KCNJ10, KCNN2, KCNN3, KDM3B, KDM5C, KDM6B, KHDC4, KIAA0753, KICS2, KIF1B, KIF9, KIRREL1, KLHDC8B, KLHL18, KNOP1, KREMEN1, KRT18, KRTCAP2, LARGE1, LARS1, LARS2, LDAF1, LEMD3,
LGALSL, LIMK2, LMNA, LMNB1, LPCAT1, LRRC2, LRRC52, LRRTM2, LTN1, LYRM7, M1AP, MAD2L2, MAML2, MATR3, MCC, MCF2, MCL1, MDH1, MECP2, MED17, MEGF10, MEIS1, MESD, METTL2A, METTL9,
MEX3B, MFAP3, MGST3, MID1, MIIP, MINAR2, MINDY4, MMP16, MORC2, MPDU1, MPHOSPH10, MPP1, MRC2, MRPL22, MRPL24, MRPL36, MRPL39, MRPL9, MRPS23, MSI2, MST1R, MTFP1, MTHFR, MTOR, MXD1,
MYO10, NAA38, NAXE, NDFIP1, NDST1, NDUFS2, NDUFS6, NECTIN4, NEFH, NEIL3, NEURL4, NEUROG1, NF2, NICN1, NIT1, NKTR, NME5, NME6, NMUR2, NOMO1, NOTO, NREP, NUF2, NUP88, NYX,
OFD1, OLFML2B, OPA3, OPN1MW, OR10J1, OR6S1, OSBP2, OSGEP, OSGIN2, OTUD5, OTUD6B, OTUD7B, OTULIN, OTULINL, P4HTM, PAPOLG, PBRM1, PBX1, PCBP4, PCDH1, PCDHAC2, PCDHGC3, PCGF1, PCYOX1L, PDE6A,
PDE8A, PDPN, PEA15, PELI1, PER1, PES1, PEX14, PFDN1, PFKFB4, PGD, PHF23, PHF8, PI4KB, PIK3C3, PIP4P1, PIP5K1A, PISD, PITX1, PKLR, PLEK, PLEKHO1, PLK1, PLXNA2, PNCK, PNISR,
PNO1, POC1A, POLR1G, POLR2A, POMGNT2, POU4F3, PPARGC1B, PPEF1, PPM1D, PPM1E, PPM1H, PPM1N, PPP1R13L, PPP1R37, PPP2CA, PPP2R2B, PRCC, PRELID2, PRKAB2, PRKAR2A, PRPF3, PRR11, PRR16, PRUNE1, PSD2,
PSMD4, PTH1R, PTMA, PTPN23, PUS10, QRICH1, RAB38, RAB39B, RAD51C, RAD54L2, RAI2, RALYL, RANGRF, RAPGEF6, RBFOX2, RBIS, REEP2, RERE, RETREG1, RHOA, RIIAD1, RIPK2, RIT2, RNASE12, RNASE4,
RNASE9, RNF115, RNF123, RNF126, RNF185, RNF43, RNFT1, ROPN1L, RPS14, RPS15A, RPS6KB1, RRP9, RS1, RUMY1, RXRG, RXYLT1, S100A16, S100A3, SACM1L, SAP30L, SAR1B, SAXO2, SCAMP3, SCAP, SCML2,
SCNN1G, SCPEP1, SCRN1, SEC11A, SEC14L2, SEC22C, SEC24A, SEMA3B, SEMA3F, SEMA4A, SEMA6A, SEMA6C, SERTAD2, SERTAD4, SESN3, SEZ6L, SFI1, SHROOM2, SIL1, SIRT1, SKA2, SLC12A2, SLC1A4, SLC25A33, SLC25A44,
SLC25A46, SLC26A2, SLC27A6, SLC36A2, SLC36A4, SLC4A9, SLC6A3, SLC9A7, SLITRK2, SMAD5, SMARCC1, SMC1A, SMG8, SMG9, SMTN, SNAPIN, SNRK, SNRNP27, SNRPG, SOX15, SPARC, SPCS3, SPMIP10, SPOCK1, SPSB1,
SRD5A1, SRFBP1, SRGAP1, SS18L2, SSR2, SSR4, STIMATE, STK32B, STX18, SYN3, SYP, SYT14, SYT4, TAS2R1, TBK1, TBL1X, TBX4, TCERG1, TCN2, TCTA, TDRKH, TEKT1, TENT4A, TEX14, TEX261,
TFE3, THEM4, THEM5, THOC5, THUMPD1, TIMCC, TLX2, TMC3, TMCO1, TMEM107, TMEM115, TMEM17, TMEM201, TMEM232, TMEM256, TMEM42, TNFSF13, TOMM40, TOMM40L, TP53, TPST2, TRAF3IP3, TRAIP, TRAPPC1, TRIM25,
TRIM36, TRIO, TRPC7, TSACC, TSPOAP1, TUFT1, TUSC2, TXLNG, UBE2B, UBE4B, UBTFL1, UFC1, UGP2, UHMK1, UQCRC1, UQCRQ, USP32, USP4, VBP1, VEGFC, VIRMA, VMP1, VPS35L, VPS45, VPS72,
WBP1, WDPCP, WDR17, WDR55, WDR6, WFS1, WNT8A, WRAP53, XBP1, XCR1, XPO1, XPOT, XTBD1, YBX2, YIPF5, YPEL2, ZBTB4, ZBTB7B, ZIC3, ZMAT5, ZNF112, ZNF180, ZNF235, ZNF428, ZNF608,
ZNF622
